microRNA set: 16566924
Species: Mus musculus
Database: miEAA, miRBase Pubmed precursor

microRNAs (5):
mmu-mir-410, mmu-mir-431, mmu-mir-500, mmu-mir-652, mmu-mir-721
